Organism: Homo sapiens
Source: miEAA, GO Annotations indirect mature (part 2 of 2)

microRNAs, continued:
hsa-miR-3162-3p, hsa-miR-6511b-5p, hsa-miR-498-5p, hsa-miR-4473, hsa-miR-7854-3p, hsa-miR-212-5p, hsa-miR-3202, hsa-miR-4784, hsa-miR-494-5p, hsa-miR-190a-3p, hsa-miR-3688-5p, hsa-miR-641, hsa-miR-4775, hsa-miR-33b-3p, hsa-miR-605-5p, hsa-miR-4653-5p, hsa-miR-3146, hsa-miR-1914-5p, hsa-miR-6511b-3p, hsa-miR-504-3p, hsa-miR-7158-3p, hsa-miR-4668-3p, hsa-miR-1539, hsa-miR-4768-3p, hsa-miR-3909,
hsa-miR-4711-3p, hsa-miR-4278, hsa-miR-100-3p, hsa-miR-5580-5p, hsa-miR-6788-5p, hsa-miR-4477b, hsa-miR-6855-5p, hsa-miR-5186, hsa-miR-4307, hsa-miR-633, hsa-miR-6763-5p, hsa-miR-3621, hsa-miR-548ap-5p, hsa-miR-1193, hsa-miR-218-1-3p, hsa-miR-144-3p, hsa-miR-4435, hsa-miR-6754-5p, hsa-miR-6086, hsa-miR-376a-3p, hsa-miR-599, hsa-miR-593-3p, hsa-miR-4761-3p, hsa-miR-524-3p, hsa-miR-519c-5p,
hsa-miR-5684, hsa-miR-525-3p, hsa-miR-502-5p, hsa-miR-2355-5p, hsa-miR-429, hsa-miR-424-5p, hsa-miR-140-5p, hsa-miR-4299, hsa-miR-4504, hsa-miR-6885-3p, hsa-miR-520c-3p, hsa-miR-4469, hsa-miR-371b-3p, hsa-miR-4769-5p, hsa-miR-506-5p, hsa-miR-33b-5p, hsa-miR-4735-3p, hsa-miR-328-3p, hsa-miR-2113, hsa-miR-4708-5p, hsa-miR-4284, hsa-miR-885-3p, hsa-miR-7855-5p, hsa-miR-6823-5p, hsa-miR-499a-5p,
hsa-miR-6854-3p, hsa-miR-3200-5p, hsa-miR-6826-5p, hsa-miR-4648, hsa-miR-26a-1-3p, hsa-miR-324-3p, hsa-miR-6752-3p, hsa-miR-8085, hsa-miR-4422, hsa-miR-8062, hsa-miR-561-3p, hsa-miR-548t-5p, hsa-miR-8056, hsa-miR-935, hsa-miR-6894-5p, hsa-miR-640, hsa-miR-766-5p, hsa-miR-3663-5p, hsa-miR-6855-3p, hsa-miR-486-5p, hsa-miR-3164, hsa-miR-335-5p, hsa-miR-4451, hsa-miR-6766-5p, hsa-miR-4499,
hsa-miR-4666b, hsa-miR-4782-3p, hsa-miR-548ak, hsa-miR-625-3p, hsa-miR-411-5p, hsa-miR-20b-3p, hsa-miR-495-3p, hsa-miR-181b-5p, hsa-miR-3925-3p, hsa-miR-548au-3p, hsa-miR-6750-3p, hsa-miR-6837-3p, hsa-miR-31-5p, hsa-miR-4655-5p, hsa-miR-933, hsa-miR-200b-3p, hsa-miR-5708, hsa-miR-4731-3p, hsa-miR-6729-3p, hsa-miR-4803, hsa-miR-3615, hsa-miR-744-3p, hsa-miR-4529-5p, hsa-miR-1911-5p, hsa-miR-6846-5p,
hsa-miR-6756-5p, hsa-miR-6776-5p, hsa-miR-3664-5p, hsa-miR-3184-3p, hsa-miR-15a-5p, hsa-miR-517-5p, hsa-miR-4700-3p, hsa-miR-6817-3p, hsa-miR-199a-5p, hsa-miR-939-5p, hsa-miR-302b-3p, hsa-miR-365b-3p, hsa-miR-5584-5p, hsa-miR-6859-5p, hsa-miR-645, hsa-miR-423-3p, hsa-miR-378g, hsa-miR-150-3p, hsa-miR-4510, hsa-miR-4747-5p, hsa-miR-433-5p, hsa-miR-518e-5p, hsa-miR-676-3p, hsa-miR-3074-3p, hsa-miR-302a-5p,
hsa-miR-425-3p, hsa-miR-4650-3p, hsa-miR-516b-3p, hsa-miR-4493, hsa-miR-3619-3p, hsa-miR-6764-5p, hsa-miR-520d-3p, hsa-miR-4787-5p, hsa-miR-4713-3p, hsa-miR-6851-3p, hsa-miR-4794, hsa-miR-3911, hsa-miR-4685-3p, hsa-miR-4524b-3p, hsa-miR-5197-3p, hsa-miR-532-3p, hsa-miR-6795-3p, hsa-miR-6813-5p, hsa-miR-4750-3p, hsa-miR-6874-5p, hsa-miR-370-5p, hsa-miR-5706, hsa-miR-5006-5p, hsa-miR-6799-3p, hsa-miR-5701,
hsa-miR-4423-3p, hsa-miR-4259, hsa-miR-4671-5p, hsa-miR-6500-5p, hsa-miR-604, hsa-miR-4492, hsa-miR-7114-5p, hsa-miR-4427, hsa-miR-526a-5p, hsa-miR-7973, hsa-miR-550b-3p, hsa-miR-3174, hsa-miR-122-5p, hsa-miR-511-5p, hsa-miR-4647, hsa-miR-6751-3p, hsa-miR-32-5p, hsa-miR-6838-3p, hsa-miR-6852-5p, hsa-miR-598-5p, hsa-miR-4478, hsa-miR-6881-5p, hsa-miR-1245b-5p, hsa-miR-4465, hsa-miR-2467-3p,
hsa-miR-514b-5p, hsa-miR-4520-3p, hsa-miR-4674, hsa-miR-4467, hsa-miR-6783-3p, hsa-miR-301b-5p, hsa-miR-548q, hsa-miR-299-3p, hsa-miR-3180-3p, hsa-miR-135a-3p, hsa-miR-5088-3p, hsa-miR-5092, hsa-miR-4725-3p, hsa-miR-5587-3p, hsa-miR-496, hsa-miR-296-5p, hsa-miR-6753-3p, hsa-miR-3144-3p, hsa-miR-6895-5p, hsa-miR-3169, hsa-miR-29b-1-5p, hsa-miR-4665-5p, hsa-miR-6769a-5p, hsa-miR-921, hsa-miR-3137,
hsa-miR-4644, hsa-miR-6729-5p, hsa-miR-127-3p, hsa-miR-6814-5p, hsa-miR-606, hsa-miR-519e-5p, hsa-miR-873-3p, hsa-miR-6504-5p, hsa-miR-3972, hsa-miR-668-5p, hsa-let-7i-5p, hsa-miR-4668-5p, hsa-miR-6772-5p, hsa-miR-1827, hsa-miR-6862-5p, hsa-miR-376c-5p, hsa-miR-7113-3p, hsa-miR-548ae-5p, hsa-miR-548bb-5p, hsa-miR-626, hsa-miR-4742-3p, hsa-miR-4695-3p, hsa-miR-138-2-3p, hsa-miR-577, hsa-miR-617,
hsa-miR-4708-3p, hsa-miR-371a-3p, hsa-miR-1263, hsa-miR-4728-5p, hsa-miR-518f-5p, hsa-miR-4766-3p, hsa-miR-523-5p, hsa-miR-4474-3p, hsa-miR-1291, hsa-miR-6760-5p, hsa-miR-3606-5p, hsa-miR-3117-3p, hsa-miR-1284, hsa-miR-6893-5p, hsa-miR-5000-5p, hsa-miR-659-3p, hsa-miR-2277-3p, hsa-miR-6852-3p, hsa-miR-4538, hsa-miR-651-5p, hsa-miR-148a-3p, hsa-miR-922, hsa-miR-136-5p, hsa-miR-6806-3p, hsa-miR-4468,
hsa-miR-133a-5p, hsa-miR-516b-5p, hsa-miR-30b-3p, hsa-miR-605-3p, hsa-miR-4439, hsa-miR-4721, hsa-miR-8065, hsa-miR-4445-5p, hsa-miR-6502-5p, hsa-miR-6827-3p, hsa-miR-10a-5p, hsa-miR-7112-3p, hsa-miR-586, hsa-miR-4773, hsa-miR-3156-5p, hsa-miR-3977, hsa-miR-301a-5p, hsa-miR-6843-3p, hsa-miR-6869-5p, hsa-miR-514b-3p, hsa-miR-410-5p, hsa-miR-6889-3p, hsa-miR-492, hsa-miR-3682-3p, hsa-miR-603,
hsa-miR-7851-3p, hsa-miR-3689a-5p, hsa-miR-939-3p, hsa-miR-615-3p, hsa-miR-4732-5p, hsa-miR-639, hsa-miR-138-5p, hsa-miR-5008-3p, hsa-miR-28-5p, hsa-miR-4756-5p, hsa-miR-3975, hsa-miR-4424, hsa-miR-542-3p, hsa-miR-877-3p, hsa-miR-4687-3p, hsa-miR-3195, hsa-miR-6873-3p, hsa-miR-4753-5p, hsa-miR-323b-3p, hsa-miR-3919, hsa-miR-4482-3p, hsa-miR-8068, hsa-miR-3689b-3p, hsa-miR-1225-3p, hsa-miR-3156-3p,
hsa-miR-2115-3p, hsa-miR-132-5p, hsa-miR-548aj-3p, hsa-miR-4496, hsa-miR-937-5p, hsa-miR-7162-3p, hsa-miR-4292, hsa-miR-6793-3p, hsa-miR-488-3p, hsa-miR-548o-3p, hsa-miR-422a, hsa-miR-432-3p, hsa-miR-7108-3p, hsa-miR-2682-5p, hsa-miR-3129-5p, hsa-miR-3974, hsa-miR-1292-3p, hsa-miR-30a-3p, hsa-miR-4263, hsa-miR-378c, hsa-miR-624-3p, hsa-miR-493-5p, hsa-miR-1229-3p, hsa-miR-6513-3p, hsa-miR-2115-5p,
hsa-miR-6815-5p, hsa-let-7g-5p, hsa-miR-345-3p, hsa-miR-8089, hsa-miR-6749-5p, hsa-miR-940, hsa-miR-885-5p, hsa-miR-3186-3p, hsa-miR-548ah-3p, hsa-miR-548au-5p, hsa-miR-367-5p, hsa-miR-1227-3p, hsa-miR-3689b-5p, hsa-miR-1248, hsa-miR-3689e, hsa-miR-3606-3p, hsa-miR-3912-5p, hsa-miR-151a-5p, hsa-miR-4764-3p, hsa-miR-553, hsa-miR-3194-3p, hsa-miR-1246, hsa-miR-3198, hsa-miR-1267, hsa-miR-193b-5p,
hsa-miR-30a-5p, hsa-miR-328-5p, hsa-miR-4483, hsa-miR-4667-3p, hsa-miR-4267, hsa-miR-6085, hsa-miR-513b-5p, hsa-miR-4790-3p, hsa-miR-616-5p, hsa-miR-6844, hsa-miR-6891-5p, hsa-miR-323b-5p, hsa-miR-450a-5p, hsa-miR-4303, hsa-miR-6786-3p, hsa-miR-4643, hsa-miR-4288, hsa-miR-6865-3p, hsa-miR-3663-3p, hsa-miR-548u, hsa-miR-1225-5p, hsa-miR-1976, hsa-miR-592, hsa-miR-4699-5p, hsa-miR-4274,
hsa-miR-3945, hsa-miR-7108-5p, hsa-miR-4677-3p, hsa-miR-3927-5p, hsa-miR-3185, hsa-miR-198, hsa-miR-1283, hsa-miR-423-5p, hsa-miR-6076, hsa-miR-4663, hsa-miR-6830-5p, hsa-miR-920, hsa-miR-6802-3p, hsa-miR-4763-5p, hsa-miR-214-3p, hsa-miR-517c-3p, hsa-miR-29c-3p, hsa-miR-6724-5p, hsa-miR-548ar-5p, hsa-miR-2114-3p, hsa-let-7g-3p, hsa-miR-5007-5p, hsa-miR-450a-2-3p, hsa-miR-8079, hsa-miR-363-3p,
hsa-miR-654-5p, hsa-miR-6764-3p, hsa-miR-6734-5p, hsa-miR-3126-5p, hsa-miR-4423-5p, hsa-miR-25-5p, hsa-miR-1323, hsa-miR-5000-3p, hsa-miR-6777-3p, hsa-miR-571, hsa-miR-203b-3p, hsa-miR-221-3p, hsa-miR-4640-3p, hsa-miR-4706, hsa-miR-6803-3p, hsa-miR-888-5p, hsa-miR-210-5p, hsa-miR-4539, hsa-miR-1298-5p, hsa-miR-129-2-3p, hsa-miR-6721-5p, hsa-miR-6865-5p, hsa-miR-7977, hsa-miR-924, hsa-miR-3714,
hsa-miR-484, hsa-miR-216b-5p, hsa-miR-4765, hsa-miR-3938, hsa-miR-520g-3p, hsa-miR-499b-5p, hsa-miR-4777-5p, hsa-miR-451a, hsa-miR-4684-5p, hsa-miR-5004-3p, hsa-miR-4716-5p, hsa-miR-6765-3p, hsa-miR-6503-5p, hsa-miR-6791-5p, hsa-miR-302a-3p, hsa-miR-1178-5p, hsa-miR-3131, hsa-miR-6797-5p, hsa-miR-3145-5p, hsa-miR-449b-5p, hsa-miR-3618, hsa-miR-3668, hsa-miR-4296, hsa-miR-4776-3p, hsa-miR-3620-5p,
hsa-miR-30d-5p, hsa-miR-8074, hsa-miR-106a-3p, hsa-miR-543, hsa-miR-5703, hsa-miR-1276, hsa-miR-761, hsa-miR-138-1-3p, hsa-miR-199b-5p, hsa-miR-548at-5p, hsa-miR-4268, hsa-miR-8081, hsa-miR-6124, hsa-miR-124-5p, hsa-miR-331-3p, hsa-miR-4509, hsa-miR-20a-5p, hsa-miR-34a-3p, hsa-miR-21-5p, hsa-miR-4441, hsa-miR-4525, hsa-miR-3660, hsa-miR-10b-3p, hsa-miR-6818-5p, hsa-miR-6744-3p,
hsa-miR-6761-3p, hsa-miR-518d-3p, hsa-miR-3145-3p, hsa-miR-629-5p, hsa-miR-509-3p, hsa-miR-1321, hsa-miR-1255b-5p, hsa-miR-1200, hsa-miR-758-3p, hsa-miR-548f-3p, hsa-miR-3920, hsa-miR-4256, hsa-miR-548t-3p, hsa-miR-92a-2-5p, hsa-miR-1-5p, hsa-miR-4290, hsa-miR-4728-3p, hsa-miR-30c-5p, hsa-miR-512-5p, hsa-miR-5787, hsa-miR-525-5p, hsa-miR-135a-5p, hsa-miR-1229-5p, hsa-miR-4533, hsa-miR-3616-5p,
hsa-miR-5589-3p, hsa-miR-4309, hsa-miR-6863, hsa-miR-5581-3p, hsa-miR-103b, hsa-miR-6879-3p, hsa-miR-369-3p, hsa-miR-5581-5p, hsa-miR-3157-3p, hsa-miR-6827-5p, hsa-miR-4429, hsa-miR-6806-5p, hsa-miR-1180-5p, hsa-miR-5196-5p, hsa-miR-1271-5p, hsa-miR-190a-5p, hsa-miR-4534, hsa-miR-331-5p, hsa-miR-4795-3p, hsa-miR-3934-3p, hsa-miR-4432, hsa-miR-2682-3p, hsa-miR-4698, hsa-miR-184, hsa-miR-574-3p,
hsa-miR-631, hsa-miR-6809-3p, hsa-miR-3670, hsa-miR-7703, hsa-miR-532-5p, hsa-miR-1277-5p, hsa-miR-132-3p, hsa-miR-378d, hsa-miR-1297, hsa-miR-20b-5p, hsa-miR-3179, hsa-miR-7846-3p, hsa-miR-1909-5p, hsa-miR-7702, hsa-miR-153-5p, hsa-miR-6857-5p, hsa-miR-148b-5p, hsa-miR-6893-3p, hsa-miR-320d, hsa-miR-5100, hsa-miR-145-3p, hsa-miR-524-5p, hsa-miR-4745-3p, hsa-miR-516a-5p, hsa-miR-584-3p,
hsa-miR-541-5p, hsa-miR-330-3p, hsa-miR-6847-3p, hsa-miR-6808-5p, hsa-miR-483-3p, hsa-miR-4529-3p, hsa-miR-4691-5p, hsa-miR-4536-3p, hsa-miR-1202, hsa-miR-1273h-5p, hsa-miR-520b-3p, hsa-miR-6887-3p, hsa-miR-6513-5p, hsa-miR-6761-5p, hsa-miR-200a-5p, hsa-miR-4796-5p, hsa-miR-4689, hsa-miR-653-5p, hsa-miR-4743-3p, hsa-miR-6779-5p, hsa-miR-4774-5p, hsa-miR-4999-5p, hsa-miR-5189-3p, hsa-miR-4720-5p, hsa-miR-3943,
hsa-miR-6509-5p, hsa-miR-4271, hsa-miR-1245a, hsa-miR-8076, hsa-miR-564, hsa-miR-6873-5p, hsa-miR-6890-3p, hsa-miR-3171, hsa-miR-302e, hsa-miR-32-3p, hsa-miR-6128, hsa-miR-6509-3p, hsa-miR-1208, hsa-miR-7158-5p, hsa-miR-6750-5p, hsa-miR-7975, hsa-miR-6130, hsa-miR-7847-3p, hsa-miR-3151-5p, hsa-miR-941, hsa-miR-1343-3p, hsa-miR-190b-5p, hsa-miR-4498, hsa-miR-384, hsa-miR-6769b-5p,
hsa-miR-4679, hsa-miR-3646, hsa-miR-548b-3p, hsa-miR-6717-5p, hsa-miR-548j-3p, hsa-miR-619-3p, hsa-miR-3960, hsa-miR-891a-5p, hsa-miR-7978, hsa-miR-569, hsa-miR-889-3p, hsa-miR-6800-5p, hsa-miR-148b-3p, hsa-miR-8080, hsa-miR-125b-5p, hsa-miR-518c-5p, hsa-miR-506-3p, hsa-miR-6502-3p, hsa-miR-378e, hsa-miR-548aq-5p, hsa-miR-199b-3p, hsa-miR-223-5p, hsa-miR-7154-5p, hsa-miR-4651, hsa-miR-5584-3p,
hsa-miR-802, hsa-miR-1908-5p, hsa-miR-6811-5p, hsa-miR-376b-5p, hsa-miR-30b-5p, hsa-miR-4275, hsa-miR-7156-3p, hsa-miR-6501-5p, hsa-miR-1180-3p, hsa-miR-548ba, hsa-miR-6755-5p, hsa-miR-4297, hsa-miR-589-3p, hsa-miR-4774-3p, hsa-miR-892c-5p, hsa-miR-6840-3p, hsa-miR-6758-3p, hsa-miR-664b-3p, hsa-miR-342-5p, hsa-miR-208b-5p, hsa-miR-93-5p, hsa-miR-1179, hsa-miR-760, hsa-miR-652-3p, hsa-miR-181b-2-3p,
hsa-miR-3611, hsa-miR-326, hsa-miR-5093, hsa-miR-182-5p, hsa-miR-411-3p, hsa-miR-7853-5p, hsa-miR-4285, hsa-miR-1302, hsa-miR-4659a-3p, hsa-miR-4752, hsa-miR-4718, hsa-miR-4491, hsa-miR-545-3p, hsa-miR-8072, hsa-miR-4762-5p, hsa-miR-7161-3p, hsa-miR-4300, hsa-miR-769-3p, hsa-miR-4707-5p, hsa-miR-4727-5p, hsa-miR-4286, hsa-miR-6751-5p, hsa-miR-6864-3p, hsa-miR-3186-5p, hsa-miR-507,
hsa-miR-548ah-5p, hsa-miR-570-3p, hsa-miR-3191-3p, hsa-miR-6842-3p, hsa-miR-4755-3p, hsa-miR-6132, hsa-miR-3941, hsa-miR-3672, hsa-miR-4425, hsa-miR-3918, hsa-miR-3150b-3p, hsa-miR-4513, hsa-miR-2052, hsa-miR-4749-3p, hsa-miR-4480, hsa-miR-622, hsa-miR-6753-5p, hsa-miR-3136-3p, hsa-miR-520f-3p, hsa-miR-4742-5p, hsa-miR-298, hsa-miR-1266-3p, hsa-miR-3659, hsa-miR-28-3p, hsa-miR-4762-3p,
hsa-miR-5680, hsa-miR-6780a-3p, hsa-miR-122b-5p, hsa-miR-6720-5p, hsa-miR-548ac, hsa-miR-5588-3p, hsa-miR-642a-3p, hsa-miR-6824-3p, hsa-miR-6883-5p, hsa-miR-6828-3p, hsa-miR-4519, hsa-miR-346, hsa-miR-18b-3p, hsa-miR-6790-5p, hsa-miR-652-5p, hsa-miR-7113-5p, hsa-miR-3140-3p, hsa-miR-4690-3p, hsa-miR-548a-3p, hsa-miR-6794-3p, hsa-miR-3917, hsa-miR-500b-5p, hsa-miR-575, hsa-miR-5694, hsa-miR-1255a,
hsa-miR-23a-5p, hsa-miR-573, hsa-miR-6868-3p, hsa-miR-518c-3p, hsa-miR-3161, hsa-miR-7705, hsa-miR-6760-3p, hsa-miR-500a-3p, hsa-miR-3923, hsa-miR-4252, hsa-miR-19b-2-5p, hsa-miR-4717-3p, hsa-miR-8057, hsa-miR-6829-3p, hsa-miR-452-3p, hsa-miR-181c-5p, hsa-miR-3199, hsa-miR-4779, hsa-miR-6775-5p, hsa-miR-372-3p, hsa-miR-224-5p, hsa-miR-6848-5p, hsa-miR-548g-3p, hsa-miR-4691-3p, hsa-miR-194-3p,
hsa-let-7a-2-3p, hsa-miR-938, hsa-miR-1226-5p, hsa-miR-544a, hsa-miR-3122, hsa-miR-1249-3p, hsa-miR-219a-1-3p, hsa-miR-6810-5p, hsa-miR-99a-5p, hsa-miR-4436a, hsa-miR-1224-5p, hsa-miR-98-5p, hsa-miR-4311, hsa-miR-5583-3p, hsa-miR-6127, hsa-miR-4751, hsa-miR-520d-5p, hsa-miR-6884-5p, hsa-miR-539-3p, hsa-miR-187-5p, hsa-miR-95-5p, hsa-miR-3141, hsa-miR-4526, hsa-miR-3614-5p, hsa-miR-6887-5p,
hsa-miR-135b-3p, hsa-miR-22-5p, hsa-miR-942-5p, hsa-miR-6744-5p, hsa-miR-3650, hsa-miR-764, hsa-miR-1288-5p, hsa-miR-655-3p, hsa-miR-26b-5p, hsa-miR-3117-5p, hsa-miR-4726-5p, hsa-miR-6514-5p, hsa-miR-219b-3p, hsa-miR-7106-5p, hsa-miR-619-5p, hsa-miR-4799-3p, hsa-miR-92b-3p, hsa-miR-200c-3p, hsa-let-7b-3p, hsa-miR-433-3p, hsa-miR-3678-3p, hsa-miR-4801, hsa-miR-6796-5p, hsa-miR-4783-3p, hsa-miR-3135b,
hsa-miR-6849-5p, hsa-miR-4732-3p, hsa-miR-6795-5p, hsa-miR-4654, hsa-miR-646, hsa-miR-4632-5p, hsa-miR-767-5p, hsa-miR-6078, hsa-miR-3191-5p, hsa-miR-30c-1-3p, hsa-miR-4524a-3p, hsa-miR-134-3p, hsa-miR-3154, hsa-miR-221-5p, hsa-miR-147b-3p, hsa-miR-98-3p, hsa-miR-193b-3p, hsa-miR-6131, hsa-miR-548al, hsa-miR-6884-3p, hsa-miR-183-3p, hsa-miR-642b-5p, hsa-miR-4741, hsa-miR-6780b-5p, hsa-miR-4524b-5p,
hsa-miR-153-3p, hsa-miR-5195-3p, hsa-miR-338-3p, hsa-miR-4719, hsa-miR-378a-5p, hsa-miR-4780, hsa-miR-6833-3p, hsa-miR-4739, hsa-miR-4659b-5p, hsa-miR-544b, hsa-miR-6860, hsa-miR-4485-5p, hsa-miR-4322, hsa-miR-4457, hsa-miR-892a, hsa-miR-302b-5p, hsa-miR-5009-3p, hsa-miR-548ag, hsa-miR-4735-5p, hsa-miR-5739, hsa-miR-6734-3p, hsa-miR-296-3p, hsa-miR-2861, hsa-miR-125b-2-3p, hsa-miR-2278,
hsa-miR-3655, hsa-miR-5191, hsa-miR-5690, hsa-miR-1227-5p, hsa-miR-6777-5p, hsa-miR-944, hsa-miR-130a-5p, hsa-miR-548az-3p, hsa-miR-211-5p, hsa-miR-4670-5p, hsa-miR-6735-5p, hsa-miR-4450, hsa-miR-188-5p, hsa-miR-4635, hsa-miR-4514, hsa-miR-337-5p, hsa-miR-3657, hsa-miR-6834-5p, hsa-miR-7110-5p, hsa-miR-5700, hsa-miR-1183, hsa-miR-6809-5p, hsa-miR-4265, hsa-miR-3683, hsa-miR-19b-3p,
hsa-miR-124-3p, hsa-miR-302c-3p, hsa-miR-609, hsa-miR-514a-5p, hsa-miR-6814-3p, hsa-miR-1265, hsa-miR-574-5p, hsa-miR-4463, hsa-miR-580-3p, hsa-miR-650, hsa-miR-106b-3p, hsa-miR-6499-5p, hsa-miR-4634, hsa-miR-522-5p, hsa-miR-5582-3p, hsa-miR-3666, hsa-miR-6858-5p, hsa-miR-7160-5p, hsa-miR-6869-3p, hsa-miR-7974, hsa-miR-4653-3p, hsa-miR-1264, hsa-miR-591, hsa-miR-204-3p, hsa-miR-33a-3p,
hsa-miR-8073, hsa-miR-377-3p, hsa-miR-3135a, hsa-miR-3529-3p, hsa-miR-6505-5p, hsa-miR-3612, hsa-miR-3153, hsa-miR-621, hsa-miR-5682, hsa-miR-486-3p, hsa-miR-623, hsa-miR-3661, hsa-miR-4709-3p, hsa-miR-6743-3p, hsa-miR-223-3p, hsa-miR-23b-5p, hsa-miR-5689, hsa-miR-3140-5p, hsa-miR-7848-3p, hsa-miR-3914, hsa-miR-4793-5p, hsa-miR-450b-3p, hsa-miR-1908-3p, hsa-miR-4535, hsa-miR-3129-3p,
hsa-miR-365b-5p, hsa-miR-5585-5p, hsa-miR-3149, hsa-miR-4758-3p, hsa-miR-6512-5p, hsa-miR-3921, hsa-miR-520g-5p, hsa-miR-6507-5p, hsa-miR-6514-3p, hsa-miR-6856-5p, hsa-miR-208a-3p, hsa-miR-4489, hsa-miR-1252-3p, hsa-miR-3127-5p, hsa-miR-342-3p, hsa-miR-548an, hsa-miR-4436b-3p, hsa-miR-4445-3p, hsa-miR-4646-3p, hsa-miR-7107-3p, hsa-miR-4667-5p, hsa-miR-889-5p, hsa-miR-149-3p, hsa-miR-644a, hsa-miR-6792-5p,
hsa-miR-7107-5p, hsa-miR-379-3p, hsa-miR-8087, hsa-miR-4316, hsa-miR-3944-5p, hsa-miR-6069, hsa-miR-4484, hsa-miR-6783-5p, hsa-miR-4804-5p, hsa-miR-4682, hsa-miR-107, hsa-miR-3529-5p, hsa-miR-548ao-5p, hsa-miR-374b-5p, hsa-miR-1261, hsa-miR-634, hsa-miR-6805-3p, hsa-miR-4446-3p, hsa-miR-635, hsa-miR-222-3p, hsa-miR-5698, hsa-miR-487a-5p, hsa-miR-188-3p, hsa-miR-548ay-3p, hsa-miR-7111-5p,
hsa-miR-10a-3p, hsa-miR-4652-5p, hsa-miR-6861-5p, hsa-miR-7150, hsa-miR-381-3p, hsa-miR-6876-5p, hsa-miR-29b-2-5p, hsa-miR-514a-3p, hsa-miR-4426, hsa-miR-655-5p, hsa-miR-545-5p, hsa-miR-4710, hsa-miR-5190, hsa-miR-3671, hsa-miR-6768-5p, hsa-miR-6771-5p, hsa-miR-187-3p, hsa-miR-5702, hsa-miR-578, hsa-miR-7704, hsa-miR-4662a-3p, hsa-miR-367-3p, hsa-miR-6074, hsa-miR-6165, hsa-miR-4324,
hsa-miR-1271-3p, hsa-miR-1181, hsa-miR-3978, hsa-miR-4733-3p, hsa-miR-34b-5p, hsa-miR-6851-5p, hsa-miR-642b-3p, hsa-miR-550a-5p, hsa-miR-3692-5p, hsa-miR-382-5p, hsa-miR-8083, hsa-miR-612, hsa-miR-562, hsa-miR-320e, hsa-miR-371a-5p, hsa-miR-4308, hsa-miR-581, hsa-miR-6789-3p, hsa-miR-5579-3p, hsa-miR-375-3p, hsa-miR-1910-5p, hsa-miR-191-5p, hsa-miR-559, hsa-miR-6780b-3p, hsa-miR-4726-3p,
hsa-miR-4701-3p, hsa-miR-4495, hsa-miR-2053, hsa-miR-1-3p, hsa-miR-2355-3p, hsa-miR-587, hsa-miR-4764-5p, hsa-miR-675-3p, hsa-let-7c-3p, hsa-miR-519d-3p, hsa-miR-620, hsa-miR-4697-3p, hsa-miR-1233-3p, hsa-miR-4516, hsa-miR-5004-5p, hsa-miR-4452, hsa-miR-378f, hsa-miR-148a-5p, hsa-miR-7706, hsa-miR-527, hsa-miR-6090, hsa-miR-937-3p, hsa-miR-1292-5p, hsa-miR-4528, hsa-miR-26a-2-3p,
hsa-miR-3118, hsa-miR-217-5p, hsa-miR-651-3p, hsa-miR-448, hsa-miR-4466, hsa-miR-3128, hsa-miR-154-5p, hsa-miR-16-2-3p, hsa-miR-1915-5p, hsa-miR-1260b, hsa-miR-548k, hsa-miR-6769b-3p, hsa-miR-6773-5p, hsa-miR-3613-3p, hsa-miR-92a-1-5p, hsa-miR-3183, hsa-miR-3125, hsa-miR-3196, hsa-miR-1236-3p, hsa-miR-200c-5p, hsa-miR-421, hsa-miR-7109-5p, hsa-miR-3173-3p, hsa-miR-3155a, hsa-miR-195-3p,
hsa-miR-5187-3p, hsa-miR-5681b, hsa-miR-7856-5p, hsa-miR-5187-5p, hsa-miR-6876-3p, hsa-miR-4464, hsa-miR-1470, hsa-miR-5089-5p, hsa-miR-3155b, hsa-miR-299-5p, hsa-miR-8069, hsa-miR-4802-3p, hsa-miR-485-5p, hsa-miR-152-5p, hsa-miR-1228-3p, hsa-miR-19b-1-5p, hsa-miR-4714-5p, hsa-miR-6769a-3p, hsa-miR-555, hsa-miR-194-5p, hsa-miR-1185-1-3p, hsa-miR-3074-5p, hsa-miR-4536-5p, hsa-miR-4310, hsa-miR-602,
hsa-miR-29a-5p, hsa-miR-6504-3p, hsa-miR-494-3p, hsa-miR-3176, hsa-miR-876-5p, hsa-miR-7114-3p, hsa-miR-373-3p, hsa-miR-4786-5p, hsa-miR-4508, hsa-miR-1247-3p, hsa-miR-6763-3p, hsa-miR-5094, hsa-miR-127-5p, hsa-miR-6755-3p, hsa-miR-3940-5p, hsa-miR-6886-5p, hsa-miR-425-5p, hsa-miR-4677-5p, hsa-miR-548ae-3p, hsa-miR-3649, hsa-miR-548x-3p, hsa-miR-130b-5p, hsa-miR-1281, hsa-miR-4283, hsa-miR-3165,
hsa-miR-5692a, hsa-miR-381-5p, hsa-miR-4641, hsa-miR-211-3p, hsa-miR-6862-3p, hsa-miR-6726-3p, hsa-miR-3662, hsa-miR-5194, hsa-miR-759, hsa-miR-18a-3p, hsa-miR-3681-5p, hsa-miR-4738-5p, hsa-miR-548aq-3p, hsa-miR-340-3p, hsa-miR-5088-5p, hsa-miR-140-3p, hsa-miR-4638-3p, hsa-miR-1299, hsa-miR-1205, hsa-miR-4418, hsa-miR-656-3p, hsa-miR-6829-5p, hsa-miR-3665, hsa-miR-490-5p, hsa-miR-499a-3p,
hsa-miR-6831-5p, hsa-miR-483-5p, hsa-miR-663b, hsa-miR-4261, hsa-miR-6835-5p, hsa-miR-6816-3p, hsa-miR-4734, hsa-miR-6886-3p, hsa-miR-5010-5p, hsa-miR-383-5p, hsa-miR-4740-5p, hsa-miR-219a-5p, hsa-miR-4791, hsa-miR-4433b-3p, hsa-miR-4709-5p, hsa-miR-4800-5p, hsa-miR-6816-5p, hsa-miR-4694-5p, hsa-miR-6875-5p, hsa-miR-6747-5p, hsa-miR-376c-3p, hsa-miR-4518, hsa-miR-450b-5p, hsa-miR-4796-3p, hsa-miR-3065-3p,
hsa-miR-5002-5p, hsa-miR-8063, hsa-miR-4711-5p, hsa-miR-4638-5p, hsa-miR-5195-5p, hsa-miR-27b-3p, hsa-miR-130a-3p, hsa-miR-662, hsa-miR-4460, hsa-miR-3184-5p, hsa-miR-1182, hsa-miR-4777-3p, hsa-miR-4785, hsa-miR-219a-2-3p, hsa-miR-25-3p, hsa-miR-7162-5p, hsa-miR-126-3p, hsa-miR-891b, hsa-miR-766-3p, hsa-miR-5687, hsa-miR-8058, hsa-miR-5587-5p, hsa-miR-2909, hsa-miR-5683, hsa-miR-890,
hsa-miR-8054, hsa-miR-4453, hsa-miR-1912-3p, hsa-miR-5583-5p, hsa-miR-186-3p, hsa-miR-92a-3p, hsa-miR-378a-3p, hsa-miR-583, hsa-miR-133a-3p, hsa-miR-5582-5p

microRNA set: DNA-binding transcription factor activity, RNA polymerase II-specific (GO:0000981)
